# congenital hypothalamic hamartoma syndrome

Organism: Homo sapiens
Source: GenCC gene-disease validity submissions

Genes (1):
- SMO (smoothened, frizzled class receptor): moderate (autosomal recessive, Ambry Genetics); moderate (autosomal recessive, ClinGen) PMID:11440720 PMID:27801979; strong (autosomal recessive, PanelApp Australia) PMID:27236920 PMID:32413283; strong (autosomal recessive, G2P) PMID:32413283

Identifier: MONDO:0009436
